# Watson syndrome

Organism: Homo sapiens
Source: Enrichr library Rare Diseases AutoRIF ARCHS4 Predictions
Set type: genes associated with a disease
Resource: https://amp.pharm.mssm.edu/geneshot/

Genes (200):
MOGS, CENPB, KHSRP, TRIP10, HNRNPL, XAB2, CANX, ZC3H7B, U2AF2, CTNNA1, RAB35, ZFP91, TPD52L2, DOT1L, CDC50A, ZC3H12A, ATP13A3, IER3, AKT1S1, ARF3, CYFIP1, RAD23B, PLEKHM2, SLC39A7, PICALM,
TFE3, TM9SF4, WDR1, RAPGEF1, EPOP, ARHGAP31, ANKRD52, GCN1, PRPF19, TRRAP, PSMD3, HUWE1, SDF4, GLUD1, MINK1, ARL8A, EIF4G1, TMEM63B, GRINA, RPTOR, PTPN11, MAFG, GTF3C1, IGF2R, TAOK2,
UPF1, TRAPPC10, ACTR2, ZDHHC5, NACC1, TNIP1, ACIN1, TPCN1, UBP1, FAM120A, AKT1, TRIM25, SEPTIN9, PFKFB3, PRRC2A, NCOR2, ARHGEF2, DYNC1H1, LRRC59, DENND5A, HDLBP, SRXN1, NPLOC4, ATRN, CAPNS1,
ERF, HDGF, SQSTM1, SEC16A, PNPLA6, SIRPA, CHMP4B, PHRF1, EIF4H, NACC2, GAK, CLPTM1, CNOT1, GPR107, PPP3R1, NUCB1, CCAR2, SZRD1, HNRNPUL1, POM121, CERS2, TGOLN2, CLCN7, ARFGEF2, PDXK,
UBR4, EIF3B, SLC4A2, NOMO2, TJP2, PLXNB2, GNB1, GNS, IPO7, TNS3, ARHGAP35, CPSF7, P4HB, HIRA, NOP9, IRAK1, SBF1, PTPA, CLTC, B4GALT5, GANAB, MAPKAPK2, TBC1D9B, SUPT6H, NFE2L1,
PCNX3, DNM2, TTYH3, AP3D1, PACSIN2, NOMO1, SBNO2, SNX9, SCAF1, PPIF, SPTBN1, LAMP1, PSAP, HMGXB3, AP1B1, PKM, SURF4, SEC61A1, UBE2Z, PPP6R1, CLUH, ABCD1, ARHGEF11, PTPN1, CDC42BPB,
ANAPC2, BAG6, PTBP1, RRBP1, GAA, OGFR, APH1A, SRCAP, PPARD, HTT, ETF1, SPSB1, CTSZ, CMTR1, ATXN2L, INTS1, NDST1, UBE3C, MYO9B, KDM5C, ISY1-RAB43, DNAJC5, MGAT1, ADIPOR2, INF2,
LASP1, DVL3, TRIP12, ATXN7L3, INCENP, PRPF8, CALR, FAM168B, INPPL1, APLP2, SMG5, GRN, RAB5C, FLII, USP19, ABCC1, BLTP2, NELFB, TICAM1, MAN2B1, SENP3, IL13RA1, ACTN4, CIC, DHX38
